Organism: Drosophila melanogaster
Source: FlyBase phenotype annotations (phenotypic class, or the anatomical structure affected)

Genes whose perturbation gives this phenotype (2):
- CycB (Cyclin B): CycB<unspecified> (maternal effect) PMID:14681192
- grp (grapes): grp<unspecified> (embryonic cycle 11, maternal effect) PMID:19141674; grp<unspecified> (embryonic cycle 13, maternal effect) PMID:19141674; grp<unspecified> (embryonic cycle 12, maternal effect) PMID:19141674

Phenotype: interphase
